Organism: Homo sapiens
Source: Enrichr library Rummagene signatures
Set type: gene sets mined from supplementary tables of open-access papers
Resource: https://rummagene.com/

Labelled down (958):
CRLF2, CBY1, OR51E2, PFAS, TYK2, NOTCH1, MC1R, ITGA5, FOLR2, PARP3, UNC50, SIGLEC6, XYLT1, MAP3K12, ITM2C, APBA2, FOXE1, NECTIN2, HMGXB3, CLEC10A, CLDN15, LILRA6, ABCD4, LUZP2, PTK6,
MST1L, MRC2, ACOX3, IL27RA, TEAD3, ZFP36, DOCK3, MEF2C, ANAPC2, SLC17A7, YJU2, TTC28, CXCR5, COX6A2, GAA, YEATS2, WDR18, CYP11B1, CDK20, SYMPK, DCAF1, GKN1, IQCK, HOXA10, TUB,
MKNK2, DUOX1, HEYL, DYRK1B, FOLR3, OGFR, PCSK6, POU4F3, MARK4, LTB4R2, FBXO7, SGCA, MUC6, CRYBB3, SYT17, ITPKC, ADCY1, NRG2, TRPV5, ITGA10, BCL2L10, PTGIS, UBR4, AMELY, KLHL22,
FCGRT, CCDC170, KLHL25, OLIG2, ERF, HOXB3, TCTN2, SSX9P, SPAG6, SLC26A2, CRP, PGAP3, GRM4, MOGS, NES, SSX4B, IKZF2, PHKA1, RAPGEFL1, TNFSF12-TNFSF13, LILRA3, FABP2, JUND, CARD9, DVL2,
PTDSS2, GAS2L1, SMARCD3, WDR62, ARHGEF1, SLC67A2, LILRB2, USP12, OBSL1, TSNAXIP1, TBX2, SPINK5, IFNA6, CLDN8, NEU2, PLLP, SLC5A5, HOXC11, RBCK1, KLK6, SLC8A2, ZMYND11, PDE4A, TRAPPC14, INHBC,
SEMA5A, DHX30, NHLH2, ATP5F1D, MAPK10, RING1, ASTN1, MAP9, SNRNP70, SSX2, P3H4, ZMIZ2, DENND2A, HNF1B, SPRY1, PHLDB1, HOXC13, ACHE, ACTA2, DGCR2, ADGRL1, CD79B, SCGN, CD33, ERCC2,
IGF1, TMEM94, FGL1, MAGEB4, CRYBB2, AP2A2, MAGEA10, ATP2B1, GGT2P, SLC35E2B, DNAJC15, PLEKHG3, REX1BD, DDR1, ALG9, FLRT3, NALF2, DNAH7, SPG7, LONP1, CLSTN3, IFNA5, LPAR3, PITX2, MYF5,
EHF, AGTR1, MNT, MED24, CACNA1G, EPAS1, VSIG4, KLK1, SIRT6, IFT88, CCDC40, AKAP8, CD38, FAM107A, TMEM8B, CIC, HES1, SULT1A2, HTR3B, SH3GL1, TNFSF12, MTMR3, ATP6V1B1, TACR1, MMP19,
LAMB2, NEK11, COMT, CNDP2, ZNF335, VRTN, LY6D, IFNA14, NISCH, CIAO3, RHCG, EPO, SULT1A1, SNTG2, NR2F2, MAGEA11, ALB, RAB11FIP3, ZNF446, GYPB, TYMP, CDHR2, TRMT1, HOOK2, ARHGEF10,
MED25, NAA16, FLRT1, NCLN, NXPH3, SMYD5, PINLYP, LAMA5, SAFB2, PCOLCE2, PDE1A, SH2B2, METRN, SHANK1, TNFSF14, TM4SF1, ST14, SSX2B, DDX49, CNN1, CLBA1, SSX8P, HOXB9, DOK2, SLC6A13,
NTHL1, MMP25, KHSRP, FABP6, IL12RB2, HRH3, IFFO1, SAP25, DNAJC6, AEBP1, TMPRSS5, GPR31, LAT, FUT7, IFITM1, RIGI, PTH2R, SLC22A7, KRT10, CAPN3, DDX11, TUBG2, VIP, HIP1R, ATP4A,
ZNF467, RRP7BP, ISG20, SGSM3, MAG, SAMD14, ATP6V0A1, DMP1, PACS2, CYP26B1, MAPK12, SLC6A5, SULT1A4, GAK, AP1G2, SIM2, RNF122, CCND1, AOC1, GPR162, XAF1, HSD17B11, NKX2-5, PITX3, MAGEA9B,
IFITM3, ZBTB7C, ADAMTS13, IFNA16, UBASH3A, NOTCH3, KCNQ4, GPR135, VWA8, NOVA2, CX3CR1, ATF7IP2, CYP2B6, OR1A1, PPP3CA, ZNF276, CFAP45, SPRY2, ERMAP, NOP2, TTR, EBF2, PTGER1, MTSS2, PLTP,
CST8, QTGAL, SUCLA2, PRPF31, CORO7, SSX7, CACFD1, TERT, NHERF4, VPS33B, BLNK, GGT3P, GPRC5B, TBX1, ADGRB1, COA3, BRINP2, ZHX2, HOXD9, SLC25A37, DEFA5, ACADL, GABRA1, ADRA2C, MEFV,
DNAI4, GYPA, TWIST1, PNPLA6, DEPDC5, ATG2A, ASIC3, MYH7, MAN2A2, NPHS1, EYA2, YME1L1, TRAPPC11, IFNA2, MYO9B, LGI2, PHKG1, GTPBP3, FHIP2B, H2AC4, AP3D1, COL4A2, MGP, EZH1, LZTR1,
COL4A1, SERPINE2, DNAH9, IFNA17, HOXB2, CRYGC, ZNF358, SHC3, NT5M, KCNA10, HEY2, HOXA7, ADIPOQ, KCNJ15, NDST1, ENTPD6, MAGEH1, EHHADH, PELP1, DDX43, AKR1C3, PLEK, RTN1, SLC45A2, MAGEA8,
MAP1S, CELA2B, SSX5, ADAM19, HOXC10, TNFRSF13B, KLF8, FKBP8, IL22, TMEM59L, ARHGEF2, LBX1, MAGEA9, KRT20, MYBL2, ELAVL3, MFNG, TNNI2, CEBPA, ARVCF, KAT2A, FARP2, RHOT2, TEX11, SGCD,
PISD, MLF2, ITGAL, CIRBP, CD22, ARHGAP4, AFDN, NFATC4, CEP170B, RHBDF1, COL16A1, MCAT, PGR, ABI1, IFNA7, RBP3, UTP14C, MAGEA6, SLIT1, ERN2, BTBD3, HAAO, GYPC, ARID5A, URB1,
CGREF1, PTPRN2, LILRA4, TEKT2, SLC22A17, FAM110D, HTR1F, LIMD2, FBXO46, UCKL1, HNF1A, TOP3A, LCP1, TFAP4, RUFY3, ITIH2, TRIM17, TIMM13, CDX1, NPAS1, GCDH, DMPK, PROP1, TMEM161A, KANK1,
CALCA, ANO2, B9D2, PGAM2, RGS6, IST1, CIAPIN1, PWWP2A, PDE1B, HP, PRSS50, MSX2, APP, SIPA1L1, GDNF, C5AR2, IFNA8, GNG7, GGTLC2, LAT2, RBM10, SHC2, LYZL6, GRIK5, GATA2,
APBB3, VPREB1, FOXC2, NPDC1, S100A9, TRIM9, PRDM13, OR1A2, SOX15, REPIN1, FAM131B, PAX2, MAN2C1, PHYHIP, LRFN3, PNLIP, HGD, CDK5RAP1, TM2D1, SCN1B, ARHGEF7, TRAPPC12, ALG12, NR4A1, PNMA3,
NYX, GYPE, SPTBN2, FJX1, LGALS2, ARHGEF16, MED13L, IFNA4, CSPG4, SPAM1, SERPINI2, MIER2, MCM5, KRT32, SAMM50, LAG3, SLC30A3, PCCB, PDYN, PSMD11, LST1, APOA4, TYR, MPP3, CLEC11A,
GRID2, KCNK15, DHX34, ARHGEF10L, THOC5, SNAPC4, KRT84, RABGGTA, TFIP11, PLIN1, LANCL2, PCDHGC3, MLXIPL, GNAT1, SLC8A1, USE1, SH3BP2, BECN1, MAEA, ZNF580, PCDH1, MAP3K8, TUBB2B, CNMD, SPRED2,
TTC39A, ZBTB17, POMT2, LMF1, HUNK, ACLY, PARD6A, SOCS2, PSMD3, MEX3C, KBTBD11, PTPRA, FBXO31, KANSL3, CLPB, DOCK6, GNG11, LMTK1, VPS16, MAPKBP1, DZANK1, FCER1A, PCP4, GDF9, AGRN,
TAS2R3, PPFIBP2, TBKBP1, PES1, EN1, CA11, DOT1L, JRKL, MAGEB2, SOX12, ABCG2, GRAMD1C, EFS, TBL3, MBD3, CCDC106, TDRD3, HPN, ACADVL, TTYH1, ACAN, NDUFS7, PRPH, HOXB7, NECAB2,
CELA2A, H2AJ, KCTD17, SPATA2L, L3MBTL1, DHODH, WAS, MACROH2A2, BRD4, CCNO, CDH16, NRIP3, KCNJ18, LILRA1, SULT1A3, DLG4, TRPV6, WIZ, ISYNA1, GGTLC1, MDM4, MAGEA4, HLA-DMA, PAX1, CD53,
HACL2, AKAP3, GGTLC3, WHRN, JPH2, RASSF2, CIB2, CACNB1, MST1, NTRK3, OR10H1, PTGIR, NELFA, MED16, AKR1C4, SLAMF8, LILRA2, CLIP2, BRF1, SLC66A2, WIF1, DKKL1, MLLT11, PARP8, DDX12P,
MPST, TRPV4, PLXNB2, GAPDHS, AKR1C2, INTS11, DNM1, MYBBP1A, ARHGEF18, PTPRZ1, ATPAF2, CDK5R1, HOXD10, ZCCHC14, SULT4A1, PLCH2, FLT4, AMH, FOXA1, NMB, GMPR, SLC66A1, NAALADL1, ARHGEF40, THBS3,
SCGB2A2, SF3A2, ENTREP2, TREX1, OR10H5, RNF2, NAGLU, P2RX5, GRIN2D, CIDEA, MAMLD1, PTPA, CDC42EP4, RANBP10, EIPR1, DIO2, APC2, WDR37, HSF4, HPR, CCR7, CLEC4E, ZSCAN18, GOLGB1, BTC,
TRIB2, NR2F6, ERBB4, POPDC2, SCGB2A1, KIFC3, SELP, NMU, RRP12, UNC5B, LTB, MAGEA3, SFI1, NCKAP1L, ZNF444, DUSP6, DYNC2I1, SEMA3F, NTN1, NPVF, DGCR8, HSPB6, CACTIN, RIMS2, EPN2,
RYR1, RASGRP1, COX7A1, HIC2, TBR1, SLC4A5, PIGQ, LTB4R, ITIH3, ZYX, UTP14A, ARC, PPY, OCEL1, FZD8, MEP1A, IL36A, KLHDC4, CHRD, TPCN1, AFAP1, ANKMY1, NDUFA6, RB1, IL10,
MAST1, SGSM2, ARHGAP25, TLX1, POU2F3, PLA2G6, GLP2R, ITM2B, PCDHGB6, ELL, RRP7A, GNA11, CYRIA, SSX1, DLC1, SYNRG, ENO3, CC2D1A, LILRB1, IFNA1, PCYT1B, GJB1, CFD, DECR2, ACADS,
GABRD, SSX6P, TGFB1I1, NFIX, TSC1, EFHC1, TCF3, JARID2, CWC25, EFCAB6, MARCO, ATP7B, SYNGR3, GP1BA, SLC35E2A, CSNK1G2, H2AC8, PNOC, GATA4, ZBTB32, APBA3, ENG, CFAP74, CDH2, HSPBP1,
PODXL, SLC28A1, TCAP, DDX11L8, ADD2, KBTBD2, BATF, WNT8B, RBPJL, IFNA13, IRF8, AASS, CEBPG, SNAPC2, CYFIP2, AMELX, SMC6, SYDE1, NEIL1, TCTN1, CTNNA3, LILRB5, MAPK11, ZBBX, PLA2G2D,
ZPBP, FOXF1, IDUA, MAGEB1, MST1R, SOX4, ROS1, TJP1, AKR1C1, HOXC4, GADD45B, TNS2, INHBE, AVPR2, LRP1, INPP5E, EPB41L1, SSX3, KCNF1, RPH3A, DNAL4, SERPINB13, SLC7A10, DPP3, SLC24A2,
LRP3, KDM6B, GARRE1, HERC2, BEAN1, TMUB2, GRM5, ASIC4, PDGFRA, EMILIN1, IFNA10, SLC12A9, OR10H2, MZF1, RUNX2, ANTKMT, NBEA, MAPKAPK3, ESS2, JAG1, THNSL2, MAPK8IP3, NXPE4, CNTNAP1, VPS4A,
PRR36, PHOX2B, BID, GIPC1, ELP5, KCNJ12, MMP11, SYNPO2L, LRP6, BRSK2, SSX4, SUN1, MPPED1, PLA2G1B, SHH, NOSIP, ROBO3, IL13RA2, RGS12, KLC2, NINJ2, DMWD, CYTL1, NR2F1, SIN3B,
ERCC1, LDLRAD4, TMEM231, KCNA4, SLC4A4, OGFOD2, GTF2IRD1, IFNA21, ZNF329, AMT, ELMO3, NOTCH4, CPSF1, MAML1, CABIN1, CLEC4A, VPS13C, DALRD3, LRRC14, CCL2, METTL22, PTPRG, YJU2B, NFATC1, CAMK1G,
RTEL1, GGT1, LPAR6, POLD1, ADAM15, FBXO41, CYP11B2, ZAP70

Gene list: PMC9434399-Table 2.xlsx-Table X0009 S2 Sig down-regulated-SYMBOL
Study: PMC9434399
